# negative regulation of sequestering of calcium ion

Organism: Homo sapiens
Source: Harmonizome dataset GO Biological Process Annotations
Set type: biological process
Association: gene-biological process associations from curated gene annotations
Measurement: association by literature curation

Any process that stops, prevents, or reduces the frequency, rate or extent of the binding or confining calcium ions such that they are separated from other components of a biological system. (Gene Ontology, GO_0051283)

Genes (32):
- CCL19 (C-C motif chemokine ligand 19)
- CCL21 (C-C motif chemokine ligand 21)
- CCL3 (C-C motif chemokine ligand 3)
- CCR5 (C-C motif chemokine receptor 5)
- CCR7 (C-C motif chemokine receptor 7)
- CHERP (calcium homeostasis endoplasmic reticulum protein)
- DDIT3 (DNA damage inducible transcript 3)
- DRD2 (dopamine receptor D2)
- ERO1A (endoplasmic reticulum oxidoreductase 1 alpha)
- F2R (coagulation factor II thrombin receptor)
- FGF2 (fibroblast growth factor 2)
- FKBP1A (FKBP prolyl isomerase 1A)
- FKBP1B (FKBP prolyl isomerase 1B)
- HTR2A (5-hydroxytryptamine receptor 2A)
- HTR2B (5-hydroxytryptamine receptor 2B)
- HTR2C (5-hydroxytryptamine receptor 2C)
- IBTK (inhibitor of Bruton tyrosine kinase)
- ITPR1 (inositol 1,4,5-trisphosphate receptor type 1)
- LCK (LCK proto-oncogene, Src family tyrosine kinase)
- MCOLN1 (mucolipin TRP cation channel 1)
- NOL3 (nucleolar protein 3)
- P2RX7 (purinergic receptor P2X 7)
- PKD2 (polycystin 2, transient receptor potential cation channel)
- PLCG2 (phospholipase C gamma 2)
- PRKCE (protein kinase C epsilon)
- PTPRC (protein tyrosine phosphatase receptor type C)
- RYR1 (ryanodine receptor 1)
- RYR2 (ryanodine receptor 2)
- TPCN2 (two pore segment channel 2)
- TRDN (triadin)
- XCL1 (X-C motif chemokine ligand 1)
- XCR1 (X-C motif chemokine receptor 1)

Link: http://amigo.geneontology.org/amigo/term/GO:0051283
